Set: PMC8006316-Table 4.xlsx-Mock Vs OroV 50Most DOWN-id
Species: Homo sapiens
Database: Enrichr library Rummagene signatures
Study: PMC8006316
Set type: gene sets mined from supplementary tables of open-access papers
Resource: https://rummagene.com/

Labelled down (49):
IFIT2, HCN4, MX1, CACNA1E, SLC6A12, OAS1, ALB, SLC8A3, SLC6A13, COL20A1, SLC4A10, ITGAM, SLC22A2, PECAM1, KDR, TLL1, SLC30A8, KCNK9, KPNA7, GBP7, CAPN8, MX2, IFNB1, KCNH7, USP18,
SLC9A2, SLC9A4, GABRR2, GRIN2B, USP41P, SLC24A2, GBP4, GRM5, CAPN13, GRIK4, RSAD2, COL17A1, SLCO1C1, GRIP1, SLC17A8, SLC16A10, GBP5, SPOCK3, KCNH5, SLC24A5, OASL, SLC22A3, SLC26A7, KCNQ1
